GO0022627 cytosolic small ribosomal subunit
Homo sapiens, miEAA, miRWalk GO mature

microRNAs (119):
- hsa-let-7a-5p
- hsa-let-7b-5p
- hsa-let-7c-5p
- hsa-let-7d-5p
- hsa-let-7e-5p
- hsa-miR-100-5p
- hsa-miR-106b-3p
- hsa-miR-106b-5p
- hsa-miR-107
- hsa-miR-10a-5p
- hsa-miR-10b-5p
- hsa-miR-1227-3p
- hsa-miR-1229-3p
- hsa-miR-124-3p
- hsa-miR-1250-5p
- hsa-miR-125a-5p
- hsa-miR-125b-5p
- hsa-miR-1260b
- hsa-miR-128-3p
- hsa-miR-1296-5p
- hsa-miR-1301-3p
- hsa-miR-1303
- hsa-miR-1307-3p
- hsa-miR-130b-5p
- hsa-miR-132-3p
- hsa-miR-139-5p
- hsa-miR-140-3p
- hsa-miR-148a-3p
- hsa-miR-149-5p
- hsa-miR-15b-5p
- hsa-miR-16-5p
- hsa-miR-17-3p
- hsa-miR-17-5p
- hsa-miR-181a-5p
- hsa-miR-181b-5p
- hsa-miR-181d-5p
- hsa-miR-182-3p
- hsa-miR-182-5p
- hsa-miR-186-5p
- hsa-miR-18a-3p
- hsa-miR-1915-5p
- hsa-miR-192-5p
- hsa-miR-193b-3p
- hsa-miR-193b-5p
- hsa-miR-196a-3p
- hsa-miR-196a-5p
- hsa-miR-196b-3p
- hsa-miR-20a-5p
- hsa-miR-21-5p
- hsa-miR-215-5p
- hsa-miR-218-5p
- hsa-miR-22-3p
- hsa-miR-221-3p
- hsa-miR-222-3p
- hsa-miR-23a-3p
- hsa-miR-23b-3p
- hsa-miR-24-3p
- hsa-miR-25-3p
- hsa-miR-25-5p
- hsa-miR-26a-5p
- hsa-miR-26b-5p
- hsa-miR-27a-3p
- hsa-miR-27b-3p
- hsa-miR-29a-3p
- hsa-miR-29b-3p
- hsa-miR-30a-5p
- hsa-miR-30b-5p
- hsa-miR-30c-5p
- hsa-miR-30d-5p
- hsa-miR-30e-3p
- hsa-miR-30e-5p
- hsa-miR-31-5p
- hsa-miR-3176
- hsa-miR-3200-3p
- hsa-miR-320a-3p
- hsa-miR-324-3p
- hsa-miR-324-5p
- hsa-miR-328-3p
- hsa-miR-330-3p
- hsa-miR-331-3p
- hsa-miR-33a-5p
- hsa-miR-342-3p
- hsa-miR-34a-5p
- hsa-miR-361-3p
- hsa-miR-361-5p
- hsa-miR-3615
- hsa-miR-378a-3p
- hsa-miR-378c
- hsa-miR-3943
- hsa-miR-421
- hsa-miR-422a
- hsa-miR-423-3p
- hsa-miR-423-5p
- hsa-miR-425-5p
- hsa-miR-455-3p
- hsa-miR-484
- hsa-miR-501-5p
- hsa-miR-502-3p
- hsa-miR-503-5p
- hsa-miR-505-3p
- hsa-miR-505-5p
- hsa-miR-615-3p
- hsa-miR-629-3p
- hsa-miR-636
- hsa-miR-652-3p
- hsa-miR-7-5p
- hsa-miR-744-5p
- hsa-miR-760
- hsa-miR-766-3p
- hsa-miR-769-3p
- hsa-miR-877-5p
- hsa-miR-92a-3p
- hsa-miR-92b-3p
- hsa-miR-935
- hsa-miR-940
- hsa-miR-941
- hsa-miR-96-5p
- hsa-miR-99a-5p
- hsa-miR-99b-5p
